Organism: Homo sapiens
Source: Harmonizome dataset COMPARTMENTS Text-mining Protein Localization Evidence Scores
Set type: cellular component
Association: protein-cellular component associations from automated text-mining of biomedical literature
Measurement: association by text-mining

Genes (147):
- AGPS (alkylglycerone phosphate synthase)
- CABYR (calcium binding tyrosine phosphorylation regulated)
- MANBA (mannosidase beta)
- MLST8 (MTOR associated protein MLST8)
- GNB1L (G protein subunit beta 1 like)
- FSCB (fibrous sheath CABYR binding protein)
- UGDH (UDP-glucose 6-dehydrogenase)
- ARAF (A-Raf proto-oncogene, serine/threonine kinase)
- LSM4 (LSM4 homolog, U6 small nuclear RNA and mRNA degradation associated)
- MEOX2 (mesenchyme homeobox 2)
- ALG11 (ALG11 alpha-1,2-mannosyltransferase)
- EXT1 (exostosin glycosyltransferase 1)
- UXS1 (UDP-glucuronate decarboxylase 1)
- IRX5 (iroquois homeobox 5)
- MYB (MYB proto-oncogene, transcription factor)
- MGAT4C (MGAT4 family member C)
- SCARA3 (scavenger receptor class A member 3)
- SKAP2 (src kinase associated phosphoprotein 2)
- MIOX (myo-inositol oxygenase)
- GALP (galanin like peptide)
- NDST1 (N-deacetylase and N-sulfotransferase 1)
- IRX6 (iroquois homeobox 6)
- IRX1 (iroquois homeobox 1)
- ZNF318 (zinc finger protein 318)
- POU3F3 (POU class 3 homeobox 3)
- SLC44A2 (solute carrier family 44 member 2 (CTL2 blood group))
- SLC6A16 (solute carrier family 6 member 16)
- EXOC6B (exocyst complex component 6B)
- SLC6A9 (solute carrier family 6 member 9)
- SLC6A13 (solute carrier family 6 member 13)
- SLC6A12 (solute carrier family 6 member 12)
- LSG1 (large 60S subunit nuclear export GTPase 1)
- IRX3 (iroquois homeobox 3)
- GUSB (glucuronidase beta)
- SLC6A14 (solute carrier family 6 member 14)
- SLC6A18 (solute carrier family 6 member 18)
- SLC27A5 (solute carrier family 27 member 5)
- SLC6A20 (solute carrier family 6 member 20)
- SLC6A17 (solute carrier family 6 member 17)
- XYLT2 (xylosyltransferase 2)
- SLC6A15 (solute carrier family 6 member 15)
- SLC6A11 (solute carrier family 6 member 11)
- SLC6A5 (solute carrier family 6 member 5)
- BDKRB2 (bradykinin receptor B2)
- SLC6A8 (solute carrier family 6 member 8)
- GLA (galactosidase alpha)
- SND1 (staphylococcal nuclease and tudor domain containing 1)
- UGP2 (UDP-glucose pyrophosphorylase 2)
- RPLP1 (ribosomal protein lateral stalk subunit P1)
- CELA1 (chymotrypsin like elastase 1)
- POU3F2 (POU class 3 homeobox 2)
- CFHR1 (complement factor H related 1)
- UAP1 (UDP-N-acetylglucosamine pyrophosphorylase 1)
- SULT4A1 (sulfotransferase family 4A member 1)
- RBMS2 (RNA binding motif single stranded interacting protein 2)
- PTGDR (prostaglandin D2 receptor)
- PANX3 (pannexin 3)
- USP4 (ubiquitin specific peptidase 4)
- PANX2 (pannexin 2)
- SLC6A3 (solute carrier family 6 member 3)
- GYG1 (glycogenin 1)
- SLC6A19 (solute carrier family 6 member 19)
- PERP (p53 apoptosis effector related to PMP22)
- TUBA1C (tubulin alpha 1c)
- GALE (UDP-galactose-4-epimerase)
- NMD3 (NMD3 ribosome export adaptor)
- MASP2 (MBL associated serine protease 2)
- UCHL3 (ubiquitin C-terminal hydrolase L3)
- SLC6A6 (solute carrier family 6 member 6)
- CYP51A1 (cytochrome P450 family 51 subfamily A member 1)
- PPAN (peter pan homolog)
- TGM1 (transglutaminase 1)
- PAOX (polyamine oxidase)
- STRN (striatin)
- PCTP (phosphatidylcholine transfer protein)
- MGAM (maltase-glucoamylase)
- KIF15 (kinesin family member 15)
- BIK (BCL2 interacting killer)
- ATXN2 (ataxin 2)
- FCN3 (ficolin 3)
- NFYB (nuclear transcription factor Y subunit beta)
- EBF1 (EBF transcription factor 1)
- INVS (inversin)
- NOS3 (nitric oxide synthase 3)
- KIFC1 (kinesin family member C1)
- VEGFA (vascular endothelial growth factor A)
- PTMS (parathymosin)
- MLLT1 (MLLT1 super elongation complex subunit)
- PEX1 (peroxisomal biogenesis factor 1)
- MCRIP2 (MAPK regulated corepressor interacting protein 2)
- LYST (lysosomal trafficking regulator)
- CYP20A1 (cytochrome P450 family 20 subfamily A member 1)
- CHL1 (cell adhesion molecule L1 like)
- ASNS (asparagine synthetase (glutamine-hydrolyzing))
- TUB (TUB bipartite transcription factor)
- CWC15 (CWC15 spliceosome associated protein)
- GLB1 (galactosidase beta 1)
- ETFA (electron transfer flavoprotein subunit alpha)
- AHCY (adenosylhomocysteinase)
- KDR (kinase insert domain receptor)
- DAND5 (DAN domain BMP antagonist family member 5)
- PRSS1 (serine protease 1)
- TP53INP1 (tumor protein p53 inducible nuclear protein 1)
- IRF6 (interferon regulatory factor 6)
- MPG (N-methylpurine DNA glycosylase)
- JMJD6 (jumonji domain containing 6, arginine demethylase and lysine hydroxylase)
- HAND1 (heart and neural crest derivatives expressed 1)
- CRYGD (crystallin gamma D)
- PANX1 (pannexin 1)
- CA8 (carbonic anhydrase 8 (inactive))
- PPP1R15A (protein phosphatase 1 regulatory subunit 15A)
- PYCR1 (pyrroline-5-carboxylate reductase 1)
- SLC6A2 (solute carrier family 6 member 2)
- EXOC7 (exocyst complex component 7)
- ENTPD5 (ectonucleoside triphosphate diphosphohydrolase 5)
- PDSS1 (decaprenyl diphosphate synthase subunit 1)
- SPAG9 (sperm associated antigen 9)
- HBA1 (hemoglobin subunit alpha 1)
- PIN1 (peptidylprolyl cis/trans isomerase, NIMA-interacting 1)
- HBA2 (hemoglobin subunit alpha 2)
- DECR1 (2,4-dienoyl-CoA reductase 1)
- CEL (carboxyl ester lipase)
- RTN4R (reticulon 4 receptor)
- LYZ (lysozyme)
- TPX2 (TPX2 microtubule nucleation factor)
- CDIPT (CDP-diacylglycerol--inositol 3-phosphatidyltransferase)
- ANXA6 (annexin A6)
- ISL1 (ISL LIM homeobox 1)
- EIF2AK3 (eukaryotic translation initiation factor 2 alpha kinase 3)
- CARD17P (caspase recruitment domain family member 17, pseudogene)
- FLNC (filamin C)
- RHEB (Ras homolog, mTORC1 binding)
- ATN1 (atrophin 1)
- LGALS7 (galectin 7)
- PCK1 (phosphoenolpyruvate carboxykinase 1)
- PCK2 (phosphoenolpyruvate carboxykinase 2, mitochondrial)
- COMT (catechol-O-methyltransferase)
- MGP (matrix Gla protein)
- CSN2 (casein beta)
- MAP4 (microtubule associated protein 4)
- SPG7 (SPG7 matrix AAA peptidase subunit, paraplegin)
- SERPINA4 (serpin family A member 4)
- MT-ATP8 (mitochondrially encoded ATP synthase 8)
- MNX1 (motor neuron and pancreas homeobox 1)
- DNTT (DNA nucleotidylexotransferase)
- PI3 (peptidase inhibitor 3)
- MATK (megakaryocyte-associated tyrosine kinase)

Set: plant-type cell wall
A more or less rigid stucture lying outside the cell membrane of a cell and composed of cellulose and pectin and other organic and inorganic substances. (Gene Ontology, GO_0009505)
